Gene list: MDA-MB-436
Species: Homo sapiens
Database: Harmonizome dataset Klijn et al., Nat. Biotechnol., 2015 Cell Line Gene CNV Profiles
Set type: cell line
Association: gene-cell line associations by copy number variation of gene across cell lines
Measurement: copy number variation by microarray

High copy number (1540):
DRD5, MIR548I2, CD99L2, PASD1, VMA21, GPR50, MIR4330, HMGB3, MAGEA4, PRRG3, CNGA2, FATE1, RNU7-1, ENO2, ATN1, C12orf57, LRRC23, SLC2A9, TRIM7, LOC100507546, CDCA3, GNB3, USP5, P3H3, GPR162,
SNORD95, RACK1, SNORD96A, TRIM52, OR2V2, MIR4638, TRIM41, LOC100132062, OR4F3, TRIM52-AS1, PPP1R2C, TPI1, FCN3, MAP3K6, CD164L2, BCOR, NDP, MAOB, RPL13P5, DSTNP2, SPSB2, MAOA, ATP6AP2, MPC1L, CXorf38,
LOC100132831, MED14, USP9X, DDX3X, WDTC1, CASK, GPR3, MIR3937, MIR1587, GPR34, GPR82, ETV6, SYTL1, WASF2, NYX, TMEM222, LOC100288778, FAM138D, IQSEC3, NOX1, RNU6-48P, LOC644961, LOC574538, ZNF275, CSTF2,
ARMCX5, LINC00630, ARMCX5-GPRASP2, GPRASP3, GPRASP2, GPRASP1, NXF4, ARMCX3-AS1, ARMCX6, HAUS7, ZFP92, TREX2, NXF5, ZMAT1, BEX5, NXF2B, NXF2, TCEAL6, TCEAL2, TMSB15A, ARMCX3, FAM3A, IKBKG, G6PD, FAM223A,
CTAG1A, TEX28, OPN1MW, OPN1MW2, SYTL4, LOC649201, PNMA3, PNMA6A, PNMA6B, TMEM187, MIR3202-2, MIR3202-1, HCFC1, BCAP31, SLC6A8, MAGEA1, MIR718, ABCD1, AVPR2, NAA10, PNCK, PDZD4, IRAK1, RENBP, ARHGAP4,
L1CAM, CCNQ, PLXNB3, SSR4, IDH3G, SRPK3, DUSP9, ITPKA, MECP2, CETN2, NSDHL, MAGEA3, MAGEA2, GAB3, CTAG2, CTAG1B, FAM223B, DKC1, SNORA36A, MIR664B, SNORA56, ARMCX2, RNU6-30P, RPAP1, RAB40AL,
BORCS5, MPP1, XKRX, SMIM9, LTK, ATP2B3, ZNF185, PNMA5, ARMCX1, TKTL1, CSAG1, BGN, TOP1MT, GDI1, EMD, DNASE1L1, FAM50A, FLNA, SNORA70, ATP6AP1, RPL10, TAFAZZIN, PLXNA3, UBL4A, LAGE3,
SLC10A3, GSDMD, MROH6, OPN1LW, ARL13A, MAGEA10, GABRQ, MAGEA2B, MAGEA12, MAGEA6, CSAG3, MIR105-2, MIR105-1, MIR767, GABRA3, SSUH2, BHLHE40, NIBAN1, ZNF517, ZFP41, LOC100130027, F8, BRCC3, RPL36A-HNRNPH2, ARMCX4,
HNRNPH2, BTK, RPL36A, GLA, FUNDC2, DRP2, TIMM8A, TMEM35A, TAF7L, TRMT2B, CENPI, MTCP1, CMC4, F8A1, H2AB1, MIR1184-1, TSR2, GPIHBP1, LMCD1, BCL2L14, MIR4790, LOC100533997, SRPX2, TSPAN6, LOC100507316,
PCDH19, GLI4, LINC00312, ZNF696, MAGEA5P, MANSC1, TNMD, LOC100129596, RHPN1-AS1, DENND3, LOH12CR2, RHPN1, ZC3H3, SULT1C4, LRP6, LOC100506248, JRK, OXTR, ARC, MAFA, LY6H, SULT1C5P, EDEM1, LOC646214, CXADRP2,
FHIP2A, TRUB1, GABRE, MIR452, MIR224, HOPX, CAV3, LOC100653137, FRK, NF1P2, COL10A1, TPI1P3, CYP11B2, ARL8B, SLC45A4, LOC643623, DDX31, ZNF7, VSIR, CDH23, BARHL1, PSAP, SPINK2, COMMD5, KLF2,
CFAP77, HEY2, LOC727924, IGFBP7-AS1, PSCA, TRAPPC9, TRMT11, RAB8A, AP1M1, FAM32A, ZHX2, EPHX3, HSH2D, ZNF250, SLURP1, THEM6, C10orf105, LYPD2, TTF1, NCOA7, REST, GTF3C4, IGFBP7, UCA1, CHST3,
ZNF16, CIB3, LOC100131910, RNF2, HINT3, ENTREP1, LOC100288181, LY6K, LYNX1, LY6D, NOA1, POLR2B, TPM4, WNK2, GML, CYP4F2, MIR1268A, CYP11B1, SGMS2, DUSP16, FAM120A2P, FGD1, OR4N3P, LEF1-AS1, PQBP1,
TIMM17B, SLC35A2, PIM2, GRIPAP1, KCND1, OTUD5, OR4M2, OR4N4, CYP2U1, TFE3, CXXC1P1, HADH, LINC00661, CCDC120, GPKOW, PRAF2, WDR45, LOC642131, RPL34, KCNK9, NEUROG2, UXT-AS1, UXT, ELK1, C8orf33,
CHRAC1, RPL34-DT, CYP4F11, ZNF630, LINC00905, SPACA5, SSX6P, ZNF81, FAM120AOS, SPACA5B, WAS, LEF1, ZNF182, ERAS, PCSK1N, EBP, WDR13, TBC1D25, RBM3, HDAC6, GLOD5, SUV39H1, MIRLET7F2, MIR98, GATA1,
LINC01300, MROH5, PLP2, PRICKLE3, MAGIX, TIMP1, MIR4769, ARAF, SYN1, CFP, SSX1, SSX5, PORCN, OSTC, COL22A1, NOTCH3, PAGE1, MTMR1, OR1I1, FTSJ1, SULT1C2, HACL2, SYDE1, SYP, ZNF252P-AS1,
PTPN6, NTRK3-AS1, FAM156B, XAGE3, XAGE1B, XAGE2, GAGE1, LY6E-DT, HUWE1, HSD17B10, SPANXN5, XAGE5, MAGED4, SNORA11D, GAGE12C, GAGE5, GAGE4, GAGE6, GAGE13, GAGE8, GAGE7, GAGE12H, GAGE12I, GAGE12J, GAGE12B,
GAGE12D, GAGE12E, GAGE12F, GAGE12G, GAGE2D, GAGE2E, GAGE2A, GAGE2B, GAGE2C, SSX2, SSX2B, RIBC1, SMC1A, SSX7, FAM135B, SSX8P, ETNPPL, SLC38A5, ZNF252P, CACNA1F, OR10H4, PAGE5, USP27X-DT, USP27X, AGO2,
MIR188, MIR532, PAGE4, MIR502, MIR501, MIR362, MIR500A, MIR500B, MIR660, TMED10P1, PAGE3, LOC401589, MAGED4B, LOC100129860, CLCN5, MAGEH1, MIR4536-1, USP51, CCDC22, FOXP3, PPP1R3F, ALAS2, FAM156A, SSX4, SSX3,
SSX4B, APEX2, ZNF41, LINC01560, LRP8, GNG12-AS1, USP11, CDK16, FRG2, VCF2, MTRNR2L10, PAGE2, ZNF157, SNORA11C, FOXR2, XAGE-4, HDAC8, GCNA, OGT, SETX, DIRAS3, CXorf49B, LOC100129291, LOC100132741, LINC00891,
CXorf49, CXCR3, MAGED1, NUDT10, H3P44, BMP15, GPR20, PAGE2B, TRO, PFKFB1, NEBL, PTP4A3, SHROOM4, TSPYL2, GPR173, XRCC6P5, RRAGB, IQSEC2, KDM5C, AKAP4, UBA1, INE1, MIR374A, MIR545, RBM10,
CITED1, NDUFB11, DUX4L7, DUX4L6, DUX4L5, DUX4L4, DUX4L3, DUX4L2, DUX4L8, DUX4L1, TAF1, RPS4X, NONO, ITGB1BP2, INGX, NUDT11, EZHIP, CENPVL2, CENPVL1, GSPT2, MIR606, RPS26P11, GNL3L, RPS3A, SNORD73A,
CCNB3, NHSL2, SNORA11, ITIH6, MAGED2, ACTRT1, FLJ45872, DGKK, ZMYM3, PIN4, RGN, HEPH, MIR223, VSIG4, ERCC6L, MSN, ENOX2, ARHGAP36, ZCCHC13, MIR1915, SH3D19, ZC3H12B, MIR1915HG, PAK3, CAPN6,
LAS1L, DCX, SERTM2, FRMD8P1, SKIDA1, TFDP3, LOC643486, GADD45A, ALG13, GPC3, WLS, OCRL, FLJ44635, DIAPH2, SMARCA1, RPA4, RTL5, IL13RA2, MIR4311, BMP8A, ZNF503, ZNF503-AS2, GNG12, OPHN1, TRPC5,
TRPC5OS, UTP14A, ZDHHC9, XPNPEP2, VBP1, ELMOD2, SASH3, APLN, USP26, CCDC160, UCP1, INTS6L, MIR18B, MIR92A2, MIR106A, MIR363, MIR20B, MIR19B2, SAGE1, MMGT1, SLC9A6, GPC4, MIR1262, MCF2, MIR505,
CXorf66, MIR1269A, FRG1, ATP11C, SLC16A2, PPIEL, STAG2, FRMD7, RAP2C, MBNL3, XIAP, EFNB1, STK26, MACF1, MIR891A, MIR890, MIR891B, MIR888, MIR892A, MIR892B, ADGRL3, SNX12, IGSF1, KIF4A, AWAT1,
GDPD2, ARR3, PDZD11, P2RY4, RAB41, DLG3, YIPF6, F9, SRD5A1P1, MGAT4D, DENND10P1, ELF4, NOCT, FMR1NB, BCORL1, HS6ST2-AS1, MOSPD1, AIFM1, PABIR2, PABIR3, FOXO4, ELF2, SPANXN1, MIR504, FGF13,
CXorf51B, CXorf51A, GPR119, RBMX2, PABPC4, FHL1, MAP7D3, FGF13-AS1, STARD8, RAB33A, ZNF280C, AMMECR1, EDA, CT45A5, CT45A3, CT45A6, SNORD96B, SLC25A14, EPHA5-AS1, CHRDL1, IGBP1, DNAAF6, GJB1, DGAT2L6, MAGEC3,
SPANXD, FRMPD3, PRPS1, OR13H1, CLGN, MAGEC1, MIR508, MIR514A3, MIR514B, MIR510, MIR509-2, MIR509-1, MIR514A1, MIR514A2, MIR509-3, SOX3, LOC339975, EPHA5, RNU6-15P, MORC4, TBC1D9, FIRRE, LOC644717, CT45A1, CT45A2,
HS6ST2, TRIML1, IL2RG, CXorf65, TSC22D3, NAA15, H2BP1, FCGR1BP, FMR1, SNORA55, FMR1-AS1, CLDN2, RTL8A, OTUD6A, AWAT2, RUMY2, RIPPLY1, SMIM10L2B, ETDB, SMIM10, LOC100287728, RTL8B, RTL8C, MIR676, MAGEC2,
LOC100506790, ZNF449, PJA1, CT55, LRCH2, SMIM10L2A, RTL9, SPANXN4, CRIPTO3, PLAC1, PTK2, MIR450A1, MIR450A2, MIR424, MIR503, MIR450B, LINC00629, MIR542, MIR503HG, PHF6, HPRT1, ZNF75D, ZIC3, SLITRK4, LINC01060,
UBE2NL, ADGRG4, HEYL, SPANXN3, SPANXN2, FAM120A, NDUFC1, SCOC, NTRK3, GPR101, SNORD61, RBMX, LOC100128416, SLITRK2, RBMXL3, LUZP4, NLGN3, ARHGEF6, VGLL1, LINC00892, BRS3, CD40LG, MIR934, HTATSF1, NUP62CL,
RBM41, ZNF503-AS1, TSPAN9, MED12, SPANXA2, LOC645188, SPANXA2-OT1, SPANXA1, LDOC1, SPANXC, KCNE5, MIR652, MIR3978, MIR506, MIR513B, MIR513C, MIR507, MIR513A2, MIR513A1, RAB33B, FAT1, TRIML2, GUCY2F, MGARP, THOC2,
MIR151A, IRS4, ZFP42, AFF2, BEX1, SPANXB1, TEX13A, SETD7, NOTCH2, VLDLR, LOC100506272, PRSS48, AKIRIN1, NDUFS5, TMEM164, ATG4A, ACSL4, GLUD2, CT47A7, CT47A4, CT47A3, CT47A2, CT47A1, CT47A9, CT47A8,
CT47B1, CT47A6, CT47A5, CT47A12, CT47A11, CT47A10, SCOC-AS1, RAB9B, MAML3, MIR1277, WDR44, PHB2, SCARNA12, HAO2, H2BW2, H2BW1, H2BW4P, TMSB15B, MIR200C, MIR141, LOC100505685, LHFPL1, NALF2, SH2D1A, EMG1,
NXT2, SLC25A53, MIR320D2, CDR1, LINC00632, ZCCHC18, LOC286437, FAM199X, F11-AS1, MID2, FHIP1A, MIR548AG1, SLC25A5-AS1, SLC25A43, SLC25A5, PGRMC1, KIAA1210, AMOT, MIR3117, KLKB1, MIR4329, TECRL, F11, EOLA1-DT, EOLA1,
LAMP2, CUL4B, IDS, HSFX2, MAGEA9B, VSIG1, RTL4, NXF3, BMP8B, PPIE, OXCT2, PSMD10, MTM1, MIR3672, ESX1, MTNR1A, RPL29P2, MCTS1, TEX13B, C1GALT1C1, HSD3B2, TP53, LOC401134, EFNB3, MAMLD1,
NT5C1A, DNAH2, HSP90AA4P, PLP1, LPCAT3, COL4A6, VLDLR-AS1, FAM149A, LOC100506955, STEEP1, NKRF, UBE2A, SOWAHD, SEPTIN6, MIR766, TMEM185A, GRIA3, LONRF3, LOC100128253, FLJ38576, ZCCHC12, GALP, ATP1B4, LOC100126447, ADAM30,
TMEM88, KDM6B, NAA38, C1S, MIR2114, EOLA2-DT, HSFX1, MAGEA9, MAGEA8, EOLA2, KLHL13, AGTR2, IL13RA1, ZNF444, ZSCAN5B, RPL39, AKAP14, NKAP, MGST2, PLS3, SNORA69, RHOXF2B, RHOXF1, TMEM255A, ZBTB33,
RHOXF2, NKAPP1, UPF3B, NDUFA1, RNF113A, RBP5, MAGEA11, C1RL-AS1, SLC6A14, CYP4V2, CT83, WRAP53, LOC284023, GATB, DOCK11, SCARNA21, CHD3, CYB5D1, C1R, C1RL, BEX2, BEX3, TCEAL9, TMLHE-AS1, TCEAL7,
F8A3, MIR1184-3, H2AB3, CLIC2, RAB40A, MIR1184-2, F8A2, H2AB2, BEX4, TCEAL5, TCEAL8, REG4, RAB39B, TTC5, MORF4L2-AS1, TMEM31, GLRA4, ATP1B2, CLSTN3, SNORD126, LOC100129223, KCNAB3, TRAPPC1, NBPF7P, HPCAL4,
LOC100506901, MORF4L2, CD68, MPDU1, LMCD1-AS1, FXR2, SOX15, POLR2A, SAT2, SHBG, HSD3BP4, MEGF11, ZSCAN5A, TCEAL1, PRMT8, ZSCAN5DP, SNORA67, SENP3, TCEAL3, TCEAL4, SNORD10, SNORA48, EIF4A1, SENP3-EIF4A1, TMEM102,
TNFSF13, CHRNB1, CRACR2A, FGF11, HSD3B1, TNFSF12-TNFSF13, ZBTB4, TNFSF12, LOC100506374, ZNF697, SLC35G6, LINC00622, OR11G2, CNTROB, OR11H6, OR11H4, PHGDH, SPEM1, SPEM2, HMGCS2, SCARNA1, OR2V1, PPP1R8, BTNL9, NLGN2,
RPA2, LOC100128816, THEMIS2, USP17L30, LOC100288392, USP17L21, USP17L28, USP17L22, USP17L20, LOC650293, USP17L5, USP17L29, USP17L26, USP17L27, USP17L24, USP17L25, HMX1, USP17L19, USP17L17, USP17L15, USP17L13, USP17L12, USP17L11, USP17L10, USP17L18,
FAM90A26, USP17L9P, USP17L6P, CD4, ADGRB1, ENPP2, SMPDL3B, XKR8, DDX12P, FAM76A, STX12, LOC728715, EXT1, OVOS1P, AR, CTC1, IFI6, AURKB, ACOX3, LINC00324, BRD4, CPZ, PFAS, LINC00536, TRMT44,
SPMAP2L, PTAFR, BORCS6, TMEM256, WDR1, DNAJC8, MIR4521, ARL9, ATP5IF1, TMEM256-PLSCR3, NAPRT, GPR78, RCVRN, GAS7, CEP135, TMEM107, RHBDL2, MIR3138, SRP72, PLSCR3, RCC1, SNORA73B, LOC642846, RANGRF, GUCY2D,
SLC25A35, PTPRU, DSCC1, PPAT, PAICS, PHACTR4, TAF2, AASDH, SNORD118, MED30, PER1, TNK1, SNORA73A, VAMP2, REREP3, SNHG3, IL1RAPL2, SESN2, MIR95, TMLHE, ABLIM2, FGR, MECR, GLP2R, RPL26,
KRABD2, SRSF4, TRPS1, MIR324, TCERG1L, STK24, PHF23, DVL2, CLDN7, ELP5, CTDNEP1, GABARAP, TRNAU1AP, ACADVL, HTRA3, DLG4, TMEM200B, EXOC1, ALOX15B, RAB42, SNORD99, SNORA61, SNHG12, SNORA16A, SNORA44,
EYA3, SPCS2P4, HES7, CRACD, AHDC1, MED18, SLC2A4, SH3TC1, LOC100508226, LOC100128288, ODF4, ASGR1, EPB41, AARD, LOC644145, MTBP, GPS2, LOC652119, DUX1, ARHGEF15, DEPTOR, CCN3, ALOX12B, EIF5A, NEURL4,
DPYSL4, YBX2, MIR378C, GGACT, MIR4314, SLC30A8, MAGI1-AS1, LOC100507654, TMEM43, PCCA-AS1, COL14A1, PPARG, PEX5, DHRS7C, MAGI1-IT1, SNTB1, PDCL2, CHCHD4, OPRD1, ALOXE3, CLOCK, C1QA, FRG2B, CFAP46, MIR3134,
ENO4, EIF3H, TAF12, SRD5A3-AS1, MRPL13, SHTN1, TMEM165, NUP210, YTHDF2, XPC, INPP5A, LOC100506486, PNLIPRP1, CAPN7, DEFB131A, FGD5P1, ACAP1, ANKRD28, C1QC, FGD5-AS1, NKX6-2, TRNT1, DAOA, CRBN, LINC01168,
DCDC2B, EIF3I, IQCC, TMEM234, DAOA-AS1, SH3BP5-AS1, RNU11, GMEB1, SRD5A3, CLEC10A, YBX3, TXLNA, NMU, TPRXL, COL6A4P1, HSPA12A, JAKMIP3, STK32C, PWWP2B, CCDC28B, PRR4, KCTD11, TMEM95, MAL2, UTP23,
SAMD12-AS1, TAS2R10, COLQ, FOXO3, MIR4270, EAF1, METTL6, LSM3, ADGRA1, NR2C2, TMTC4, MRPS25, RBSN, SPMIP5, RAD21, TAS2R8, TAS2R9, AFG1L, MIR3610, RAD21-AS1, MTMR9LP, BNIP3, TENM1, FAM167B, SH3BP5,
TAS2R7, FGD5, GRM7, PNLIPRP2, KDR, LINC02870, PRH1, KCNK18, ASGR2, HDAC11, SNORD103A, SLC18A2, FAM194C, BACC1, BCL6B, MIR497, MIR195, RNASEK-C17orf49, MIR497HG, LINC00606, SLC6A11, CCNB1IP1, FGF14, RNASEK, FAM229A,
PDZD8, SESN1, CEP57L1, LCK, MIR563, SLC16A11, KPNA6, HDAC1, MARCKSL1, HACL1, PUM1, LNX1-AS1, KNDC1, CCDC174, SNORD103C, EMX2OS, RPL21P44, PRO0611, RPL32, SAMD12, PLCL2, MIR3170, ARMC2, TSSK3, LRRC27,
FGF14-IT1, NALCN-AS1, VAX1, OXNAD1, KIT, ALOX12, MIR4705, LINC01164, MIR3663, MIR2681, BTD, HRH1, EMX2, SLC16A13, SNORD115-36, SNORD115-37, SNORD115-38, CAND2, LRRN1, LNX1-AS2, SNORD115-35, LOC100506276, IQSEC1, LOC100128644, SNORD103B,
MIR3714, SETD5, CHIC2, TEAD4, C1orf94, ADAM8, CCDC162P, LINC00343, MIR202, ADRA2A, RAF1, RFTN1, WNT7A, PDCD4-AS1, TMEM39B, GSX2, SNORA7A, TMEM40, NALCN, SETMAR, TUBGCP2, DPH3, SLC15A1, SNORD115-33, SNORD115-34,
SNORD115-32, PTP4A2, TSEN2, THUMPD3-AS1, SLC6A6, GRIP2, MIR5585, SNORD115-30, SNORD115-31, ATG7, VENTX, RBM20, LNX1, PDGFRA, UTF1, KHDRBS1, SERINC2, TIMP4, MKRN2, MKRN2OS, HCRTR1, PEF1, THUMPD3, FGF14-AS2, BIVM-ERCC5,
LINC00222, FBLN2, ADD3-AS1, SYN2, LOC100133039, SLC10A2, LINC00460, SNORD115-14, SNORD115-16, SNORD115-17, SNORD115-21, SNORD115-20, SNORD115-23, SNORD115-22, SNORD115-25, SNORD115-24, SNORD115-27, SNORD115-26, SNORD115-29, SNORD115-28, SNORD115-18, SNORD115-19, SNORD115-15, PWAR4, ZNF511,
NIPAL1, SNORD115-13, XPNPEP1, TINAGL1, OGFRP1, YARS1, NHSL3, FNDC5, IL5RA, SLC6A1, SNORD115-10, SNORD115-11, SNORD115-6, SNORD115-7, SNORD115-8, SNORD115-9, TATDN2, ADD3, ERCC5, SEC13, GHRLOS, GHRL, FANCD2OS, FANCD2, NKAIN1,
METTL21EP, BRK1, BSDC1, ITPR1, ZCCHC17, SLC6A1-AS1, SNRNP40, BIVM, S100PBP, SNORD115-5, TEC, DAZL, SUMF1, SPOCD1, SNORD115-1, HPCA, TMEM54, LINC00852, SYNC, SNORD115-3, SPRN, SNORD115-12, TXK, SNORD115-2, MAPK15,
CCDC166, MIR378B, SNORD115-4, TSNARE1, VHL, LINC02878, MATN1, MATN1-AS1, COLEC10, AK8, MTG1, RNF19B, CALY, MXI1, EPS15L1

Low copy number (92):
- RAD51B (RAD51 paralog B)
- CCDC9 (coiled-coil domain containing 9)
- C5AR2 (complement C5a receptor 2)
- C5AR1 (complement C5a receptor 1)
- DHX34 (DExH-box helicase 34)
- INAFM1 (InaF motif containing 1)
- GLCE (glucuronic acid epimerase)
- MAT2B (methionine adenosyltransferase 2 non-catalytic beta subunit)
- HMMR (hyaluronan mediated motility receptor)
- NUDCD2 (NudC domain containing 2)
- CCNG1 (cyclin G1)
- FSTL5 (follistatin like 5)
- CEL (carboxyl ester lipase)
- FEM1B (fem-1 homolog B)
- CALML4 (calmodulin like 4)
- CLN6 (CLN6 transmembrane ER protein)
- C15orf61 (chromosome 15 open reading frame 61)
- MAP2K5 (mitogen-activated protein kinase kinase 5)
- MIR4704 (microRNA 4704)
- NT5C3A (5'-nucleotidase, cytosolic IIIA)
- MIR548X2 (microRNA 548x-2)
- LOC730236
- PCDH9 (protocadherin 9)
- PCDH9-AS2 (PCDH9 antisense RNA 2)
- PCDH9-AS3 (PCDH9 antisense RNA 3)
- CLIP4 (CAP-Gly domain containing linker protein family member 4)
- PIAS1 (protein inhibitor of activated STAT 1)
- MIR558 (microRNA 558)
- MIR4765 (microRNA 4765)
- LRRC49 (leucine rich repeat containing 49)
- UACA (uveal autoantigen with coiled-coil domains and ankyrin repeats)
- LARP6 (La ribonucleoprotein 6, translational regulator)
- THAP10 (THAP domain containing 10)
- THSD4 (thrombospondin type 1 domain containing 4)
- HSF5 (heat shock transcription factor 5)
- CEP128 (centrosomal protein 128)
- MRPL45P2 (mitochondrial ribosomal protein L45 pseudogene 2)
- NPEPPS (aminopeptidase puromycin sensitive)
- MYO9A (myosin IXA)
- INTS2 (integrator complex subunit 2)
- DHX36 (DEAH-box helicase 36)
- SUCNR1 (succinate receptor 1)
- GPR149 (G protein-coupled receptor 149)
- AADACP1 (arylacetamide deacetylase pseudogene 1)
- AADACL2 (arylacetamide deacetylase like 2)
- LINC02877 (long independently transcribed non-coding RNA 2877)
- BRIP1 (BRCA1 interacting DNA helicase 1)
- MBNL1 (muscleblind like splicing regulator 1)
- BIRC6 (baculoviral IAP repeat containing 6)
- HIGD2B (HIG1 hypoxia inducible domain family member 2B)
- MIR630 (microRNA 630)
- GOLGA6B (golgin A6 family member B)
- ARIH1 (ariadne RBR E3 ubiquitin protein ligase 1)
- LOC646670
- PMCH (pro-melanin concentrating hormone)
- NUP37 (nucleoporin 37)
- PARPBP (PARP1 binding protein)
- IL16 (interleukin 16)
- NEO1 (neogenin 1)
- ZNF569 (zinc finger protein 569)
- SLC16A7 (solute carrier family 16 member 7)
- EFCAB13 (EF-hand calcium binding domain 13)
- ZNF570 (zinc finger protein 570)
- ZNF793 (zinc finger protein 793)
- ZNF540 (zinc finger protein 540)
- ZNF781 (zinc finger protein 781 (pseudogene))
- LOC400692
- ZFP30 (ZFP30 zinc finger protein)
- ZNF571-AS1 (ZNF571 antisense RNA 1)
- ZNF571 (zinc finger protein 571)
- MON2 (MON2 regulator of endosome-to-Golgi trafficking)
- ZNF607 (zinc finger protein 607)
- MBNL1-AS1 (MBNL1 antisense RNA 1)
- ZNF260 (zinc finger protein 260)
- ZNF529 (zinc finger protein 529)
- LOC728485
- ZNF790 (zinc finger protein 790)
- ZNF461 (zinc finger protein 461)
- ZNF790-AS1 (ZNF790 antisense RNA 1)
- ZNF850 (zinc finger protein 850)
- ZNF382 (zinc finger protein 382)
- ZNF567 (zinc finger protein 567)
- CELA3A (chymotrypsin like elastase 3A)
- NAALADL2 (N-acetylated alpha-linked acidic dipeptidase like 2)
- MSRB3 (methionine sulfoxide reductase B3)
- CCDC39 (coiled-coil domain 39 molecular ruler complex subunit)
- TMCC1-DT (TMCC1 divergent transcript)
- CEP83-DT (CEP83 divergent transcript)
- CEP83 (centrosomal protein 83)
- SKAP1 (src kinase associated phosphoprotein 1)
- LCLAT1 (lysocardiolipin acyltransferase 1)
- ISL2 (ISL LIM homeobox 2)
